# craniosynostosis 4

Organism: Homo sapiens
Source: Rat Genome Database disease ontology annotations
Evidence codes: IAGP association of genotype and phenotype

A craniosynostosis that has material basis in heterozygous mutation in the ERF gene on chromosome 19q13.

Genes annotated directly (1):
- ERF (ETS2 repressor factor): IAGP from ClinVar; IAGP from OMIM; IAGP from ClinVar PMID:23354439; 1 more

Identifier: DOID:0061012
Synonyms: CRS4
Parent terms: is a autosomal dominant disease; is a craniosynostosis
